Organism: Homo sapiens
Source: miEAA, GO Annotations indirect mature

microRNAs (58):
- hsa-miR-548g-3p
- hsa-miR-548ar-3p
- hsa-miR-410-3p
- hsa-miR-603
- hsa-miR-8077
- hsa-miR-3124-3p
- hsa-miR-26b-5p
- hsa-miR-6830-5p
- hsa-miR-5011-5p
- hsa-miR-4424
- hsa-miR-3689e
- hsa-miR-3689a-5p
- hsa-miR-34a-5p
- hsa-miR-7-5p
- hsa-miR-4789-5p
- hsa-miR-5582-3p
- hsa-miR-362-3p
- hsa-miR-4682
- hsa-miR-222-3p
- hsa-miR-29b-3p
- hsa-miR-27a-3p
- hsa-miR-125a-5p
- hsa-miR-148b-3p
- hsa-miR-548az-3p
- hsa-miR-6809-3p
- hsa-miR-1207-3p
- hsa-miR-6787-3p
- hsa-miR-511-3p
- hsa-miR-8485
- hsa-miR-548e-3p
- hsa-miR-2117
- hsa-miR-142-3p
- hsa-miR-130b-5p
- hsa-miR-329-3p
- hsa-miR-1229-3p
- hsa-miR-10a-5p
- hsa-miR-218-5p
- hsa-miR-21-5p
- hsa-miR-196b-5p
- hsa-miR-93-3p
- hsa-miR-4753-3p
- hsa-miR-3689b-5p
- hsa-miR-548a-3p
- hsa-miR-4277
- hsa-miR-4789-3p
- hsa-miR-3689f
- hsa-miR-548f-3p
- hsa-miR-26a-5p
- hsa-miR-125b-5p
- hsa-miR-1277-5p
- hsa-miR-3163
- hsa-miR-5580-3p
- hsa-miR-3941
- hsa-miR-126-3p
- hsa-miR-127-3p
- hsa-miR-190a-3p
- hsa-miR-4679
- hsa-miR-101-3p

microRNA set: positive regulation of Rac protein signal transduction (GO:0035022)
